# PMC8858629-CTM2-12-e702-s005.xlsx-CSPC UP-Table S7 Genes Differentially Expressed Of Chondral Lineage In Microtia Vs NC Children After Excluding Gender Factor

Organism: Homo sapiens
Source: Enrichr library Rummagene signatures
Set type: gene sets mined from supplementary tables of open-access papers
Resource: https://rummagene.com/

Labelled up (353):
ADAMTS4, AHCYL1, AHSA1, AKIRIN1, ANKLE2, ANKRD12, ANXA5, APOD, ARID4B, ARID5A, ARL5B, ARMCX1, ARRDC3, ASH1L, ATF3, ATF4, AXL, AZIN1, BAG3, BAZ1A, BCL3, BIRC3, BMP2, BRD2, BRD4,
BTG2, BTG3, CACYBP, CBX4, CCNL1, CCNT1, CCT2, CCT3, CCT4, CCT6A, CCT8, CD83, CDC42SE1, CDKN1A, CHD1, CHD2, CHMP4B, CHMP4BP1, CHORDC1, CKS1B, CLK1, CLK4, CNN3, COL1A1, COPA,
CREM, CRK, CRY1, CRYAB, CSDE1, CSF1, CSNK1A1, CSRNP1, CUL3, CXCL1, CXCL2, CXCL3, CYLD, CYP1B1, DCP1A, DDX5, DNAJA4, DNAJB6, DNTTIP2, EAPP, EFNA1, EGR1, EGR3, EIF4A1, EIF4A2,
EIF4A3, EIF4H, EIF5, EPC1, ETF1, ETS2, EWSR1, FAT1, FBXO33, FGFR1, FKBP4, FMC1, FMC1-LUC7L2, FNIP2, FOSL1, FOSL2, FOXO3, G0S2, GEM, GGNBP2, GHITM, GNB1, GON4L, GPBP1, H1-10,
H2AX, HDGF, HEXIM1, HIVEP2, HMGA1, HMGN1, HMGN2, HNRNPA2B1, HNRNPA3, HNRNPC, HNRNPCL1, HNRNPCL2, HNRNPCL4, HNRNPD, HNRNPF, HNRNPH1, HNRNPH2, HNRNPH3, HNRNPK, HNRNPM, HNRNPU, HSP90AA1, HSP90AA4P, HSP90AB1, HSP90AB3P,
HSPA1A, HSPA1B, HSPA2, HSPA4L, HSPA9, HSPB1, HSPD1, HSPE1, HSPH1, ICAM1, ID4, IER2, IER3, IER5, IER5L, IFNGR2, IGFBP5, IGFBP6, IKZF4, ILK, IRAK2, ISG20, ITSN2, JMJD6, JOSD1,
JUNB, KCMF1, KDM2A, KDM6B, KIF5B, KLF10, KLF2, KLF6, KMT2A, KMT2E, LIMS1, LITAF, LRIF1, MAFB, MAFG, MAP2K3, MAP3K13, MAP3K2, MAP3K8, MAPKAPK2, MAPRE1, MARCHF5, MARCHF6, MARCHF7, MARCKS,
MATR3, MCL1, MEF2D, MIDEAS, MLLT11, MMADHC, MMP2, MOB4, MORF4L2, MRFAP1, MRFAP1L1, MRPL18, MSN, MSX1, MT-CO3, MT-ND1, MTCH1, MXD1, MYNN, N4BP2L1, N4BP2L2, NAA50, NAF1, NAMPT, NCOA7,
NFE2L2, NFIL3, NFKB1, NFKB2, NFKBIA, NFKBIB, NFKBIZ, NKIRAS2, NOL8, NOP56, NOP58, NR1D1, NR1D2, NR4A1, NR4A3, NSMCE3, NSRP1, PABPC1, PABPC3, PAPOLA, PCBP1, PCF11, PEA15, PHF1, PHLDA1,
PIK3IP1, PIM1, PLPP3, PMAIP1, PNISR, PNN, POLR1F, PPID, PPIG, PPP1CB, PPP1R15A, PPP1R18, PPP2CA, PPP2CB, PRKAR1A, PRMT9, PRNP, PRPF38B, PRRC2C, PSMD11, PTGES3, PTGS2, PTP4A2, QKI, RAB21,
RAB5A, RAD21, RAP1B, RAP1BL, RBM7, REL, RELA, RELB, RGS16, RGS2, RHEB, RHOB, RLF, RND1, RNF103, RPS20, RPS6KA3, RRAD, RRAGC, SAMD4B, SARAF, SAV1, SDCBP, SEC23B, SERPINA1,
SF3B6, SFPQ, SKIL, SLC39A14, SLC3A2, SLC7A2, SLU7, SNAP23, SNX3, SNX9, SOCS2, SOCS3, SOD2, SOX4, SPART, SPEN, SQSTM1, SREK1, SRSF1, SRSF11, SRSF2, SRSF3, SRSF4, SRSF5, SRSF6,
SRSF7, STIP1, STK40, STRAP, TAC1, TAF7, TAMALIN, TAP1, TCEAL9, TCP1, TGIF1, THAP2, TIFA, TNFAIP2, TNFAIP3, TNFAIP6, TNFRSF10A, TNFRSF10B, TNFRSF10C, TNFRSF10D, TOPORS, TSPYL1, TSPYL2, TSPYL6, UBE2B,
UBE2D3, UBE2H, UBQLN1, UGCG, USP36, USP37, VPS37B, WAC, WTAP, XRCC6, YBX3, YME1L1, YTHDF2, YWHAH, YY1, YY1AP1, ZBTB1, ZBTB10, ZBTB2, ZBTB35, ZC3H12A, ZCCHC3, ZFHX3, ZFP36L1, ZFP36L2,
ZNF136, ZNF207, ZNFX1

Study: PMC8858629
